# PMC6120446-peerj-06-5527-s007.xlsx-FL Up-Regulated Present study-Gene Symbol

Organism: Homo sapiens
Source: Enrichr library Rummagene signatures
Set type: gene sets mined from supplementary tables of open-access papers
Resource: https://rummagene.com/

Labelled up (1343):
AARSD1, AATF, ABAT, ABCE1, ABCF1, ABCF2, ABCF2-H2BK1, ABCG2, ABRAXAS1, ACADM, ACLY, ACO2, ACOT9, ACOX1, ACP3, ACSM3, ACTG1, ACTN4, ACTR2, ACTR6, ACTR8, ADAM9, ADAR, ADCY7, ADD3,
AFG3L2, AGFG1, AGPAT5, AGPS, AHCTF1, AHCY, AHCYL1, AHSA1, AIF1, AIFM1, AKIP1, AKIRIN1, AKIRIN2, ALDH1B1, ALDOA, ALG1, ALG1L2, ALG8, ALKBH1, ALKBH3, ANAPC1, ANAPC13, ANAPC5, ANKFY1, ANKRD13A,
ANKRD40, ANO6, ANXA5, ANXA7, AP3D1, AP3M1, AP4E1, APEX1, API5, APLNR, APOBEC3B, APOBEC3D, APOBEC3F, APOBEC3G, APOBEC3H, APOL6, APOO, APOOL, APP, APPBP2, APPL1, ARCN1, ARFGEF2, ARHGAP18, ARHGDIB,
ARID3A, ARID3B, ARL13B, ARL5B, ARL8B, ARMC1, ARPC5, ASAH1, ASCC1, ASF1A, ASNS, ASNSD1, ATIC, ATP11A, ATP11C, ATP1B1, ATP2A2, ATP5F1A, ATP5MC1, ATP5MF, ATP5MJ, ATP5PB, ATP5PF, ATP6AP2, ATP6V0A2,
ATP6V0D2, ATP6V1H, ATP8A1, ATP8B2, ATR, ATRN, ATXN10, ATXN2L, AUP1, B4GALT5, BACH1, BAG3, BAG4, BAZ1B, BCAS2, BCAT1, BCCIP, BCKDHB, BECN1, BEX1, BEX2, BFAR, BLMH, BLOC1S6, BLVRA,
BMS1, BOLA3, BPNT1, BRAP, BRCC3, BRI3BP, BRWD3, BTRC, BYSL, C1QBP, C3, CANX, CAPNS1, CARNMT1, CBL, CBLB, CBS, CCDC117, CCDC125, CCDC25, CCDC34, CCDC43, CCDC47, CCDC50, CCDC6,
CCDC68, CCDC91, CCL2, CCNB1IP1, CCNF, CCNG1, CCNG2, CCNJ, CCR4, CCR7, CCT2, CCT3, CCT4, CCT5, CCT7, CCT8, CD109, CD14, CD68, CDC123, CDC23, CDC25A, CDC37, CDC6, CDCA7,
CDCA8, CDIN1, CDK4, CDK5RAP1, CDK8, CEBPZ, CEMIP2, CENPH, CENPV, CEP20, CEP76, CFAP20, CFAP68, CHAF1B, CHCHD1, CHD1, CHD4, CHD7, CHD8, CHEK2, CHMP4B, CHMP4BP1, CHTF8, CHUK, CIAPIN1,
CILK1, CIRBP, CISH, CITED2, CLCN4, CLEC7A, CLN6, CLNS1A, CLPP, CLPX, CLTA, CLUH, CMPK1, CMTR1, CNBP, CNIH1, CNOT11, CNOT6, CNOT9, CNRIP1, COA6, COASY, COL4A5, COLGALT1, COMMD2,
COMMD9, COPG1, COPS6, COPS7A, COQ3, COQ7, CORO1C, COX18, COX5A, COX6A1, COX7B, COX7C, CPED1, CPSF2, CPSF3, CPT2, CREB3L2, CRK, CS, CSPP1, CTDSPL2, CTH, CTNNAL1, CTPS1, CTPS2,
CTR9, CTSA, CTSC, CTSG, CTSL, CTSS, CTSV, CUL1, CUL2, CUL4B, CXCL1, CXCL2, CXCL3, CYB5A, CYBB, CYRIB, DAD1, DARS1, DARS2, DCAF1, DCAF7, DCPH1, DCPS, DCTN5, DCTPP1,
DCUN1D5, DDI2, DDX10, DDX18, DDX19B, DDX21, DDX27, DDX39A, DDX3X, DDX55, DENND5A, DERA, DERL1, DERPC, DFFA, DHPS, DHRS11, DHX32, DHX36, DHX8, DIAPH1, DIAPH2, DICER1, DIMT1, DIP2B,
DIS3, DKC1, DLAT, DMAC2, DMXL2, DNAJA2, DNAJB11, DNAJC6, DNAJC7, DNMBP, DOCK8, DONSON, DPH5, DPP3, DPP9, DPY19L3, DPY30, DRAM1, DUS1L, DUS4L, DUSP11, DZIP3, E2F3, EBNA1BP2, EBPL,
ECHDC1, EDEM3, EEF2, EEF2K, EEIG2, EFR3A, EFTUD2, EI24, EID1, EIF1AD, EIF1AX, EIF1AY, EIF2A, EIF2AK4, EIF2B1, EIF2B3, EIF2B5, EIF2D, EIF2S2, EIF2S3, EIF2S3B, EIF3A, EIF3B, EIF3C, EIF3CL,
EIF3D, EIF3E, EIF3G, EIF3I, EIF3L, EIF3M, EIF4EBP2, EIF4H, ELAC1, ELAC2, ELF1, ELP2, ELP3, ELP5, EMC1, EMC7, EMILIN2, ENO1, ENOPH1, ENTPD7, EPB41L3, EPB41L4A, EPB41L5, ERAL1, ERCC4,
ERCC8, ERI1, ERMP1, ERP44, ETF1, EXOSC3, EXOSC8, EXOSC9, FAF2, FAH, FAM117B, FAM168B, FAM184A, FAM32A, FAM78A, FANCM, FAR2, FARSA, FASTKD1, FBL, FBN1, FBXL12, FCF1, FCGR1A, FCGR1BP,
FECH, FH, FKBP3, FNDC3B, FOCAD, FOXN2, FTL, FTSJ1, FTSJ3, FUBP1, FUCA1, FUCA2, FUS, FUT1, FZD3, G3BP1, GABPA, GAS2L1, GATA5, GATB, GATC, GBE1, GCC2, GCN1, GDE1,
GEMIN5, GEMIN7, GFM1, GGA2, GGCT, GID8, GINS2, GIT2, GLO1, GLS, GMNN, GNL2, GNL3, GNPNAT1, GOPC, GOT1, GOT2, GPATCH11, GPATCH4, GPHN, GPI, GPN1, GPNMB, GRB2, GRN,
GRPEL1, GRSF1, GRWD1, GSK3B, GSR, GSTO1, GSTP1, GTF2H1, GTF3A, GTF3C1, GTF3C2, GTF3C6, GTPBP4, GTPBP8, GUF1, GXYLT1, GYG1, HACD2, HACD3, HACL1, HAUS1, HBE1, HBG1, HBG2, HBZ,
HDDC2, HDHD2, HEATR1, HERC2, HEXA, HEXB, HEY2, HIGD2A, HIGD2B, HLTF, HM13, HMGA1, HMGCS1, HMGN3, HMGN5, HMGXB3, HNRNPA0, HNRNPDL, HNRNPF, HNRNPM, HNRNPR, HPRT1, HPS3, HS2ST1, HSD17B7,
HSP90AB1, HSP90AB3P, HSP90B1, HSP90B2P, HSPA4, HSPA4L, IARS2, ICAM4, IDH3B, IER3IP1, IFNAR1, IFTAP, IGF1R, IGF2BP1, IGF2BP3, ILF3, IMPACT, IMPDH2, INPP4A, INTS13, INTS2, INTS5, INTS9, INVS, IPO11,
IPO5, IPO7, IPO8, IQGAP2, IREB2, ISG20L2, ITCH, ITGA5, ITGAV, ITM2A, JMJD1C, JMJD8, KARS1, KATNA1, KBTBD8, KCNE3, KCTD3, KCTD5, KCTD6, KDSR, KEAP1, KLF9, KLHL15, KNOP1, KPNA4,
KPNA6, KPNB1, KRAS, KRCC1, KREMEN1, KRT13, KSR1, KXD1, KYAT3, LACC1, LAMP1, LAMP2, LANCL2, LAPTM4B, LAPTM5, LARP1, LAS1L, LCMT1, LCOR, LCP1, LDAH, LDHA, LDHB, LGR4, LIAS,
LIN28B, LIN7C, LMAN1, LMNB1, LRP6, LRPPRC, LRRC34, LRRC47, LRRC58, LRRC59, LRRC8D, LRRK2, LSM14A, LTA4H, LTV1, LYAR, LYN, LYPLA1, LYRM7, LYZ, MAK16, MANSC1, MAPK14, MAPK1IP1L, MAPKAPK3,
MAPKAPK5, MAPRE3, MARCHF2, MARCHF3, MARS2, MAX, MBTPS1, MBTPS2, MCEMP1, MCM10, MCM2, MCM3, MCM6, MCM7, MCMBP, MCTS2, MDH2, ME2, MED14, MED24, MEIOB, MERTK, METAP1, METTL13, METTL22,
MFAP3L, MFSD11, MGAT4A, MGST1, MIB1, MICOS13, MIEF1, MIMS1, MIPEP, MIX23, MKKS, MKRN2, MLLT3, MMP14, MMP9, MNDA, MNS1, MOCS3, MON1B, MORC2, MOSPD3, MPEG1, MPI, MPO, MPV17,
MRM1, MRM2, MRPL11, MRPL13, MRPL15, MRPL16, MRPL2, MRPL20, MRPL3, MRPL30, MRPL32, MRPL35, MRPL39, MRPL40, MRPL45, MRPL46, MRPL47, MRPL50, MRPL53, MRPL58, MRPL9, MRPS15, MRPS16, MRPS21, MRPS23,
MRPS27, MRPS28, MRPS35, MRPS5, MRPS7, MRPS9, MRTO4, MS4A7, MSANTD4, MSH6, MSN, MT1X, MT2A, MTA2, MTERF2, MTHFD1, MTHFD1L, MTIF2, MTMR1, MTMR12, MTMR6, MTO1, MTR, MYDGF, MYH10,
MYL4, NAA15, NAA25, NABP2, NAF1, NAIP, NAMPT, NARS1, NAT10, NAT9, NAXE, NBN, NBR1, NCAPD2, NCF2, NCKAP1, NCOA1, NCOA5, NDC1, NDUFA1, NDUFA9, NDUFAB1, NDUFAF1, NDUFB5, NDUFS1,
NEK2, NEK3, NELFCD, NETO2, NFS1, NFU1, NFXL1, NHEJ1, NHLRC3, NIF3L1, NIFK, NIPAL2, NKRF, NLK, NMD3, NME1-NME2, NME2, NME2P1, NMT1, NOA1, NOAZFP, NOB1, NOC3L, NOL10, NOL11,
NOL6, NOL7, NOL9, NOLC1, NOM1, NONO, NOP14, NOP16, NOP2, NOP56, NOP58, NR2F6, NRAS, NSA2, NSMAF, NSUN2, NSUN4, NT5C2, NT5DC2, NUCKS1, NUCLEOLIN, NUDC, NUDCD2, NUDT12, NUFIP1,
NUFIP2, NUP133, NUP205, NUP93, NUS1, OAT, OBSCN, OCIAD1, ODAD4, OGFOD1, OLR1, OPA1, ORC6, OSBP, OSBPL11, OSBPL1A, OSTC, OSTF1, OTUD6B, OTUD7B, OTULINL, OXA1L, PA2G4, PABPC4, PAICS,
PAIP2B, PAK1IP1, PALB2, PAPPA, PARK7, PARL, PARP12, PCGF5, PCGF6, PCMTD2, PCYT1B, PDCD11, PDCD4, PDCD5, PDE12, PDE3B, PDHA1, PDK1, PDK3, PEBP1, PEPD, PES1, PEX12, PFAS, PFDN1,
PFDN2, PFN1, PGGT1B, PGK1, PGRMC1, PHAF1, PHB1, PHB2, PHF6, PHGDH, PHKA1, PHOSPHO1, PI4K2B, PIAS2, PIGS, PIH1D1, PIK3R1, PIK3R4, PIM2, PINX1, PITPNB, PKLR, PKM, PLA2G7, PLAA,
PLAG1, PLAGL1, PLAUR, PLBD2, PLD1, PLPBP, PLXDC2, PM20D2, PMAIP1, PMPCA, PMPCB, PMS2, PNO1, PNPT1, POGLUT2, POLDIP2, POLR1A, POLR1B, POLR1E, POLR1F, POLR2D, POLR3A, POLR3B, POLR3E, POMK,
PPA1, PPAT, PPIB, PPIF, PPIL1, PPIL4, PPM1G, PPP1CC, PPP1R15B, PPP3CA, PPP4R2, PPP6C, PRCC, PRDX1, PRDX5, PREP, PRKAR2A, PRKCA, PRKCSH, PRKD3, PRKDC, PRMT3, PRMT5, PROS1, PROSER1,
PRPF19, PRPF31, PRPF39, PRPF4, PRPSAP2, PRR11, PRR14L, PRTN3, PSAT1, PSMA1, PSMA2, PSMA6, PSMB2, PSMB5, PSMB7, PSMC4, PSMC5, PSMD11, PSMD3, PSMD7, PSME2, PSME3, PSME4, PSMF1, PSMG1,
PTBP1, PTDSS1, PTGES3L-AARSD1, PTPMT1, PTPN11, PTPRF, PTPRJ, PUM1, PUM3, PUS7, PWP1, PYCR2, PYHIN1, PYURF, QPRT, QRSL1, R3HDM1, RAB1A, RAB21, RAB27A, RAB31, RAB7A, RAB8A, RAB9A, RABGGTB,
RABL3, RAD54L2, RAG2, RAMAC, RAMACL, RAN, RANBP2, RAVER2, RBBP6, RBM22, RBM27, RBM28, RBM3, RBMX2, RCC2, RCHY1, RCN1, RDH10, REEP3, REPS1, RFC2, RGS10, RHOBTB3, RHOT1, RIDA,
RIGI, RIMOC1, RIOK1, RNF6, RNMT, RNPS1, ROBO1, RPA2, RPAP3, RPF1, RPF2, RPL12, RPL29, RPL9, RPN2, RPP14, RPP30, RPS23, RPS25, RPS27A, RPS6KB1, RPS8, RRP1, RRP12, RRP1B,
RRP36, RRS1, RSL1D1, RSL24D1, RTCB, RTN3, RTN4, RUVBL1, RUVBL2, RWDD1, S100A8, S100A9, SAAL1, SACK1A, SACS, SAFB, SAP30BP, SBNO1, SCAF4, SCO1, SDAD1, SDHAF3, SDHD, SEC11A, SEC23B,
SEC24A, SEH1L, SEL1L3, SELENOF, SENP2, SERBP1, SERPINB1, SERPINB6, SERPINF1, SERPINI1, SF1, SF3A3, SF3B3, SF3B4, SFT2D1, SFXN2, SFXN4, SGK1, SGTA, SH3BGRL2, SHLD2, SHQ1, SIGMAR1, SIRAL1, SKA2,
SKAP2, SKIL, SKP2, SLBP, SLC16A1, SLC16A10, SLC16A6, SLC16A9, SLC25A32, SLC25A33, SLC25A36, SLC25A5, SLC29A1, SLC30A10, SLC30A7, SLC35B2, SLC35B4, SLC37A1, SLC38A1, SLC38A5, SLC39A6, SLC39A8, SLC43A2, SLC66A1, SLC7A11,
SLC7A6, SLCO4C1, SLIRP, SMAD4, SMAD5, SMAD6, SMARCAD1, SMARCC1, SMCR8, SMIM10L1, SMIM13, SMIM15, SMIM19, SMIM26, SMN1, SMN2, SMNDC1, SMYD2, SNAP23, SNAPC5, SNRNP48, SNRPA, SNRPC, SNRPD1, SNRPF,
SNRPN, SNURF, SNX14, SNX27, SNX5, SNX6, SOAT1, SORT1, SP110, SPDL1, SPNS1, SPP1, SPTSSA, SQOR, SRD5A3, SRM, SRP19, SRP68, SRP72, SRPK1, SRPK2, SSB, SSRP1, ST3GAL2, ST6GALNAC1,
STARD3NL, STARD7, STAT3, STIM2, STK10, STK26, STON2, STX18, SUCLA2, SUCLG1, SUCLG2, SUPT16H, SUPT4H1, SUPT6H, SUPV3L1, SYAP1, SYDE2, SYNCRIP, TAF12, TAF13, TAF15, TAF1D, TAF5, TAF8, TANC1,
TARS2, TBC1D12, TBCCD1, TBCE, TBK1, TCEAL9, TCHP, TCP1, TERF2, TEX9, TFAM, TFCP2, TGDS, TGFBR1, TGM2, THBS1, THEM4, THG1L, THOC5, THRA, THRAP3, TIMELESS, TIMM10, TIMM21, TIMM44,
TIMM50, TIMM9, TIMMDC1, TIPIN, TJP2, TKT, TLR8, TMCO1, TMED7, TMED7-TICAM2, TMED8, TMEM109, TMEM126A, TMEM126B, TMEM128, TMEM135, TMEM167A, TMEM170A, TMEM214, TMEM230, TMEM245, TMEM248, TMEM33, TMEM63B, TMEM69,
TMEM97, TMPPE, TMPRSS4, TMX1, TNPO1, TNPO3, TOMM40, TOMM5, TOMM70, TRANK1, TRAP1, TRAPPC1, TRAPPC10, TRAPPC2L, TRAPPC8, TREML2, TRIB2, TRIM44, TRIP12, TRIT1, TRMT1, TRMT6, TRUB2, TSC22D2, TSEN15,
TSLIG3A, TSN, TSPAN14, TSPAN3, TSR1, TSR2, TTC27, TTC9C, TTLL4, TUBB1, TUBB6, TUBD1, TUBGCP2, TUBGCP4, TUFM, TULP4, TXLNG, TXN, TXN2, TXNRD1, TYMS, TYW3, U2AF2, UBA1, UBA2,
UBA5, UBAP1, UBE2J1, UBE3A, UBE3D, UBL7, UBLCP1, UBR7, UBXN8, UCHL3, UFC1, UGCG, UGGT2, UMPS, UPF1, UQCRFS1, UQCRFS1P1, UQCRH, UQCRHL, URB1, URB2, USP10, USP22, USP28, USP39,
USP6NL, UTP11, UTP15, UTP18, UTP20, UTP25, UTP4, UTP6, UXT, VAMP7, VARS1, VCAN, VDAC1, VDAC2, VIRMA, VMP1, VPS33A, VPS36, VPS39, VSIG4, VWA8, WARS2, WBP11, WBP4, WDFY1,
WDR12, WDR3, WDR36, WDR43, WDR44, WDR45B, WDR5, WDR77, WDR82, WEE1, XBP1, XPO4, XPO5, XPR1, XRCC5, XRN2, XTBD1, YARS1, YIPF5, YKT6, ZBTB10, ZBTB2, ZBTB34, ZC3HAV1, ZCCHC17,
ZDHHC16, ZFAND4, ZMPSTE24, ZMYM4, ZNF146, ZNF217, ZNF322, ZNF326, ZNF383, ZNF518B, ZNF652, ZNF689, ZNF711, ZNF770, ZNHIT6, ZPR1, ZSWIM6, ZSWIM7

Study: PMC6120446
